microRNA set: GO0008211 glucocorticoid metabolic process
Species: Homo sapiens
Database: miEAA, miRWalk GO mature

microRNAs (20):
- hsa-miR-122-5p
- hsa-miR-124-3p
- hsa-miR-130b-3p
- hsa-miR-148b-3p
- hsa-miR-155-5p
- hsa-miR-18a-5p
- hsa-miR-195-5p
- hsa-miR-199a-3p
- hsa-miR-199a-5p
- hsa-miR-19a-3p
- hsa-miR-19b-3p
- hsa-miR-212-3p
- hsa-miR-22-3p
- hsa-miR-32-5p
- hsa-miR-331-3p
- hsa-miR-421
- hsa-miR-425-3p
- hsa-miR-590-3p
- hsa-miR-802
- hsa-miR-92a-3p
